endocervix
Homo sapiens, TISSUES (Jensen lab), knowledge channel; confidence from 1 to 5

1. The mucous membrane lining the canal of the cervix uteri. 2. The region of the opening of the uterine cervix into the uterine cavity.

Identifier: BTO:0003002
Parent terms: part of uterine cervix
Aspect: BrendaTissueOBO

Genes annotated directly (1):
- POLA2 (DNA polymerase alpha 2, accessory subunit): confidence 4, UniProtKB-RC
